Organism: Homo sapiens
Source: Enrichr library Azimuth 2023
Set type: marker genes of a cell type
Resource: https://azimuth.hubmapconsortium.org/

Genes (9):
HGPD SLC24A3 KIT NTM IL18R1 MS4A2 TPSAB1 HDC TPSB2

Set: Adipose-L1-Mast
